# peptidyl-arginine 3-dioxygenase activity

Organism: Caenorhabditis elegans
Source: Gene Ontology annotations
Aspect: molecular function
Evidence codes: IBA biological aspect of ancestor

Catalyzes the reaction: 2-oxoglutarate + [protein]-L-arginine + O2 = [protein]-(3R)-3-hydroxy-L-arginine + CO2 + succinate.

Genes annotated directly (1):
- jmjd-5 (JmjC domain-containing protein 5;N-acetyltransferase domain-containing protein): enables, IBA

Identifier: GO:0106157
Synonyms: L-arginine 3-hydroxylase activity
Parent terms: is a 2-oxoglutarate-dependent dioxygenase activity; is a catalytic activity, acting on a protein
